microRNA set: GUCD1
Species: Homo sapiens
Database: miEAA, miRTarBase mature

microRNAs (26):
- hsa-miR-455-3p
- hsa-miR-450b-5p
- hsa-miR-183-5p
- hsa-miR-520d-5p
- hsa-miR-3613-3p
- hsa-miR-33a-3p
- hsa-miR-371a-5p
- hsa-miR-4668-3p
- hsa-miR-371b-5p
- hsa-miR-6516-5p
- hsa-miR-4284
- hsa-miR-557
- hsa-miR-580-3p
- hsa-miR-24-3p
- hsa-miR-507
- hsa-miR-373-5p
- hsa-miR-125a-5p
- hsa-miR-409-3p
- hsa-miR-524-5p
- hsa-miR-6499-3p
- hsa-miR-616-5p
- hsa-miR-3680-3p
- hsa-miR-107
- hsa-miR-205-5p
- hsa-miR-548c-3p
- hsa-miR-372-5p
